Disease: non-syndromic X-linked intellectual disability 30
Species: Drosophila melanogaster
Database: Alliance of Genome Resources disease annotations
Description: A non-syndromic X-linked intellectual disability characterized by moderate to severe intellectual disability that has material basis in hemizygous mutation in the PAK3 gene on chromosome Xq23.
Identifier: DOID:0112051
Synonyms: INTELLECTUAL DISABILITY, X-LINKED 30; MRX30; MRX47; XLID30; X-linked intellectual developmental disorder 30; X-linked mental retardation 30
Parent terms: is a non-syndromic X-linked intellectual disability; is a X-linked recessive disease
Evidence codes: IEA electronic annotation

Associated genes (1):
- Pak (p21-activated kinase): implicated via orthology, IEA based on PAK3 (Hsa), Pak3 (Mmu)
